# signal recognition particle

Organism: Dictyostelium discoideum
Source: Gene Ontology annotations
Aspect: cellular component
Evidence codes: IEA electronic annotation

A complex of protein and RNA which facilitates translocation of proteins across membranes.

Genes annotated directly: part of, IEA (7):
DDB_G0272358 srp14-1 srp14-2 srp19 srp54 srp72 srp9

Further genes annotated to more specific terms (1):
srp68

Identifier: GO:0048500
Parent terms: is a ribonucleoprotein complex; part of cytoplasm
Child terms with annotated genes: signal recognition particle, endoplasmic reticulum targeting (7)
